Gene list: SU8686
Species: Homo sapiens
Database: Harmonizome dataset CCLE Cell Line Gene Expression Profiles
Description: Homo sapiens (human) pancreatic adenocarcinoma cell line. The line was developed from a wedge biosy of a liver metastasis of a pancreatic ductal carcinoma. (BRENDA Tissue and Enzyme Source Ontology, BTO_0001904)
Set type: cell line
Association: gene-cell line associations by differential expression of gene across cell lines
Measurement: gene expression by microarray

High expression (340):
PRSS22 ACTMAP LOC100507557 LTBP4 RBCK1 SHKBP1 ZNF473 ITPKC COQ8B NFKBIB SERTAD1 LCN2 SAXO4 RHBDL1 ZG16B TLCD2 HOXB3 LAIR2 ZC3H12A ALKBH6 LOC100129550 SSPN GFPT1 CUL7 FCGBP
SAMD4B ACOXL ACAD8 NUMBL SERTAD3 FBXL14 ADHFE1 EGF OSBPL2 PSMC4 KLHL34 VNN3P PRSS1 FLJ23867 MST1L AKT2 RPS6KA2 SELP ASB1 TMC5 NCCRP1 RHBDF2 MYH14 SNHG28 SLC13A3
PABPC1L FLJ38717 LOC339874 SLC35A1 PAK4 HLA-G ZNF875 ZNF546 CXCL5 IAPP TMEM51-AS1 CHST6 ZNF117 ATP2C2 HCG26 NSUN7 RSPH3 ALPK1 IDUA MED29 PGM3 SIRT2 HLA-F CHD2 GDA
C9orf57 ZC3H12C PLEKHG2 SUPT5H TRADD GUCA1B COPB1 TMEM51 TPBG PAF1 GSAP SARS2 IFNL2 VEGFA ALOX12B LDLR PLD3 GTPBP2 TNFSF11 CAHM LIN37 THNSL2 PCSK6 BLVRB ARCN1
LRP5 GLRX SLC5A1 CLGN SLC2A10 NFE2L1 TFF2 LAMP3 INTS6 EZHIP NBR2 ECH1 CLDN12 ZNF419 DHRS3 TCIRG1 DNAJC10 PJVK PATL2 AIG1 MACC1 GRM5 PRSS8 PRSS33 APOL6
ADCY4 SPINT1 L3MBTL1 MUC15 AADAC PGCKA1 RASA1 CBR4 SORBS2 TBC1D8 IL1A ZFP36 B3GALT5-AS1 LRFN3 GASK1A TM6SF1 KCNJ5 MIA2 B4GALT5 GCC2 STEAP2 ALOX5AP SLC9A8 LY6S-AS1 PADI1
PHF1 UNC50 AKR1D1 CMAS UBQLNL LOC100506469 CCL28 ITSN2 AMN1 LOC692247 PCDH20 SLC25A37 C6orf132 HSPA6 CCDC146 EREG ZDHHC13 ANO3 NRG3 FLRT1 ARFIP1 SLCO4A1 UBR2 RBM42 LOC284561
IGDCC4 COPG1 SLC13A5 ALDH1L1 LOC100506272 SLFN5 PTPRH ST20 CFB TMEM184B CARS1 IL15RA CYP3A5 SGSM2 SLCO1B1 GSDMB HLA-B TK2 MICALL2 SCGB3A1 CD40 CXCL6 TPCN1 SYTL1 FAR1
ATP1B1 PCK2 CCDC91 DDX17 HOXB7 MINDY2 TSGA10 SIM2 LOC100506497 BKGD CASP5 KIRREL2 SYTL3 DENND2B DNAH5 GOLT1B ZFYVE19 SEL1L3 SPRR2A VPS13D TRAPPC12 HS3ST1 ATP6V0D2 PTPN12 KLRF1
SMIM14 D2HGDH TRIM56 PRSS3P2 SAV1 RCAN1 BICDL2 MUC5AC PLXNB2 KRTAP4-1 SPMIP8 SYNE4 LOC400099 PCMTD1 TSPAN18 PPL NWD2 ETNK1 DHRS9 AFDN-DT CYB5R2 HSD17B12 EPS8 WARS1 ZXDC
CDC42EP5 ASAP2 AGR2 GLB1L3 TMEM156 SDHAF1 SLC30A7 HCG4B ZNF585B AGBL2 MBNL2 ADAM17 PSENEN TCN1 SOX30 PLA2G4C NHERF2 LINC00460 SLC26A4 TESMIN ABLIM3 SLC37A1 DPY19L1P1 GAK LITAF
SLC49A4 PRR18 CYP2R1 COPB2 SLC4A11 LOC728730 KRT81 MUC4 LOC100507311 HLA-E SLC15A1 LEMD1 ST20-AS1 VPS54 BCAT1 DTX2 GNE CSTB ZNF385C COX19 SLC11A2 COG7 SLC67A1 TRIM69 PDP1
HYOU1 BPI HOXB4 VNN1 CMTM2 UVSSA HLA-J CCL20 CACNA2D4 MON1B CLDN10 ANKZF1 LSAMP-AS1 SH3RF1 LAMA5 CLIC6 CLIP4 NMRAL2P FBXO17 ERLEC1 TUG1 HOXB5 RNASE1 SLC16A5 PIM3
MMEL1 NR1D1 CAPN12 FGF19 NTNG1 CPD MROH6 LRRC49 OLFM4 BPIFA1 TJAP1 SUN3 ABCA12 BEST1 TMEM39A

Low expression (799):
FARS2, SSNA1, NAA10, TIMM8A, SLC25A14, NME1, LOC339352, SMARCD1, TIMM21, ADAT3, TMEM14B, U2AF2, NUP153, CEP78, NDUFA11, CXXC1, TMEM201, NUP188, SLC17A8, LYRM4, SLC27A4, GMNN, C19orf48P, HAUS1, CHAF1A,
PAK1IP1, ZNF271P, LSM7, SFR1, NDUFB11, ISCA1, ZNF184, HSD17B10, FAIM2, ZSCAN22, ZNF653, EPHA10, LRRC37A5P, UTP14A, MAGEA4, DYM, HAUS7, NEUROG1, HPRT1, KLK14, DDX49, ZNF576, TMEM160, ADISSP, TUBA1B,
HCN4, WIZ, NLE1, GEMIN5, EXOSC2, IFNB1, LINC00092, MYL4, C19orf53, ZBTB20-AS1, LSM3, HAUS8, ABT1, RPP40, RIPPLY1, PGLYRP3, NKRF, PRPS1, PCNA, OR7C1, CHRM5, RIOK1, PDLIM2, ABCB8, NFX1,
HNRNPAB, INIP, LOC100505978, SENP1, ADAM3A, ATP5F1A, TPGS2, LENG1, PIN1P1, SLC39A3, NDUFAF8, MRRF, SLC66A2, RBFA, TCTA, GRWD1, ELOF1, DCLRE1B, SYNGAP1, PSMG4, SLC25A5, DOHH, MON1A, SMR3B, PCLAF,
PGK1, AGXT, E2F3, RNF138, COX14, CPA5, MCM10, EMD, C20orf181, DEFB123, MRPL4, SNRNP48, POLD1, TRMO, SAMD1, GINS4, TXNL4A, FCER1A, DAND5, GK2, IDH3G, MC2R, SLC43A2, DELEC1, SLC25A19,
PGAM5, RNASEH2A, SEPTIN4, IGKV1D-8, NKG7, RDH8, GLYCTK, ATP13A1, EXOSC3, MRPL43, LOC100271832, PRP4K, YJU2, TAF5, OPA3, DMAC2, MYO9B, PHPT1, NOTUM, PRADC1, NOL7, LINC00208, TCF3, TRAIP, DDX54,
UBAP2, ZNF324B, SMAD2, THRAP3, CHRNB2, YAF2, AFMID, DDX39A, MCM3, PDC, SNRPD1, PDCL, WRAP53, POLE3, PPAN, IQSEC3, NIFK, POLA1, UBA52, SMIM12, TMEM174, CLSPN, DKC1, CCDC124, TIMM23,
HAVCR2, CLN6, RAD23B, LAS1L, ZNF691, DNMT1, RUVBL2, HROB, PRPF4, PHF6, FANCB, MCM4, FZR1, SAC3D1, GET3, PMPCA, ZNF367, WRNIP1, TXNL1, ZFHX4, NUP214, AP4M1, PRIM2, CDK4, ARMC5,
NUP62, TOMM5, TEX10, H3C4, BTBD6, ZCCHC18, SLITRK1, ZNF45, LARP4, GALK1, APOA2, C18ORF21, ENDOG, NOP56, CHERP, ENPP7, TSR2, MED26, RAD18, EXOC3L1, SLC25A47, UBXN8, TRUB2, ZSCAN5A, RGS22,
HBQ1, DPM2, MRPL34, KHSRP, ZNF668, RACGAP1, APOL4, RET, SRM, NCLN, YY2, NSDHL, MPND, SNRPB, FDX2, LDHAL6B, NHP2, SPAG8, TYMS, VMA12, SVBP, GABRA5, SIGLEC11, HTATSF1, PRDM8,
ZNF584, PET100, HS3ST3B1, SHQ1, ZNF343, ACMSD, DCTPP1, MICOS13, PNCK, CHCHD1, RRM1, C3orf36, PFAS, NR2C2AP, GEMIN7, RTEL1-TNFRSF6B, RHOBTB2, TRAV27, THOP1, RTTN, FECH, CMC4, GADD45GIP1, PRPF31, CTDP1,
PRELID1, ATPSCKMT, NPAS1, APEX1, DCDC1, TIMM13, PDZD4, KANSL2, UQCRB, SAE1, POLE2, GLIS1, OPRM1, ZNF180, SLX9, MCOLN1, RAD54L, POLD2, FOCAD, PAX1, GEMIN6, C4orf46, ATP5MC1, PIN1, GTF3C4,
MYL6, POLR1E, GINS2, POLR2E, ASB8, MED22, RABL6, NRM, NOL6, ADH6, C1QTNF9, MRPL27, COX7B, DSCC1, UBTF, LOC729296, ARK2N, DDA1, RRH, LRRN2, ANKRD13B, POP5, SMIM7, MMACHC, ATP10A,
COX11, RABEPK, HTR3B, UBL7, LOC401442, ARMC6, MEX3D, TMEM203, CPA3, PAPOLB, BRIP1, EEF1E1, SURF2, TRPM5, FAABTP, LSM4, COMMD4, UBL4A, ADCY2, LOC100289092, ZNF586, PRM3, TRIR, DHX9, SUPT16H,
AP2A1, ATP5MF, PHYHIP, IFNG, MAPK1IP1L, TRIM35, POLR3H, ZWILCH, UBAC1, H4C3, ESCO2, PPFIA4, ATG10, WDR76, RBFOX3, ZNF326, ZNF79, KIF11, SLF1, BANF2, TBC1D7, TRPC7, EXOSC5, HACL2, LOC339166,
SNRPD2, GSG1L, ZMYND19, SLC8A3, INO80C, DNLZ, CDR1, HNRNPA1, ANKRD16, BABAM1, UCK1, ERCC6L, DTNBP1, CDH7, LILRB2, ANKS1B, RFC5, TIPIN, IMP3, GINS3, ITGB1BP2, CASC2, PLEKHG7, MCRS1, ZNF41,
CHCHD4, NDUFB7, PDXP, CDC5L, FANCM, ELP6, ORC5, CD5, WDHD1, CENPO, CENPI, LIG1, INKA1, HELLS, POLR2F, NCAPH2, HPGDS, TUBB, TIMELESS, ITGB3BP, CPA2, CHEK1, GJC2, GAS2L2, TAF9B,
POP7, BORCS8, PSMA2, GPR27, ASB5, C11orf40, ZNF564, FSHR, ALKBH4, PVALB, KRT9, XG, MCM5, H4C8, SRMS, TNPO2, H2BC6, UBE2M, TATDN2, NEDD8, RAD51, CISD3, ENTR1, ZFAT, TSGA13,
LOC100506379, SLC39A6, XTBD1, GAPDHS, ATRIP, MELK, CSMD3, ZWINT, PHF19, ELAVL3, AP5S1, FARSA, MOS, PDPN, PWP1, KLHL40, UQCR11, GYS1, SMC2, PDSS1, ZNF765, CCT2, DUSP7, ZMYM3, HOATZ,
ZFR2, SUV39H1, KIF22, HMGN4, MRPL12, MYLK2, PXMP2, C9orf40, MYH6, POMT2, VMA21, C16orf82, LINC00242, MCUR1, NDUFA1, SPINK4, CIC, POLR1G, CDK2, F13A1, CHAF1B, NTMT1, RPS11, CD79A, FEN1,
TCL1A, MGAT5, CIMAP1C, C9orf78, SRSF7, TMEM14C, PEBP1, WDR82, SRSF3, PPRC1, KIF25, MROH8, PDAP1, NOCT, ANKRD39, NAT16, TOMM6, GLRA2, SARDH, RAB11B, MRTFA, FAM76A, CDKN2A-AS1, OGG1, TMEM132E,
KIAA1586, OPCML, KCNV2, LOC400548, CCNF, VRTN, AP2S1, GPR26, TRAPPC8, MUSK, TEDC1, NEFL, AIFM1, NDUFA8, TPPP2, HDAC8, CDCA2, TNFRSF11A, MCM6, PSMD9, NDUFB8, KIF15, ZNF581, ORC1, BLTP3B,
UMODL1, MXD3, BCL6B, MYO7B, MYL1, TRAV12-3, VKORC1, SYT2, DPCD, IRS4, NOLC1, NDUFB6, CDCA4, POP1, PKMYT1, BUB3, FPGS, CACNG8, RMI1, REG3A, ADGB, DEK, ANGPTL2, CNPY4, IKZF5,
NONO, CPLANE2, PSMC3IP, SYP, CACYBP, SMIM13, CRYBA1, CALM3, IRF2BP1, GGT6, AMN, ZDHHC16, NOS1, MRI1, TRMT2B, TTC16, ZNF683, CNN1, REXO4, GINS1, TOP3A, H4C6, RBM28, SPSB4, WDR5,
BLOC1S1, CWF19L1, CYB561D2, TEDC2, BAG1, BRK1, MRPS7, GRIK1, IGHV1-69, COPRS, RAB39A, LKAAEAR1, CHRNB3, SAP30, TMEM97, IGLON5, ZNF503, PHOX2A, LOC643923, CENPF, CDC6, MCM7, LCN8, GNL3L, MTHFD1,
CTLA4, ACTR1A, ABHD17B, MED11, SSR1, ZBTB7C, ANP32B, BHMT2, CDK1, PEX5L-AS2, OR2L13, CDCA3, HTR3C, PHB1, SIVA1, TTR, MAPKBP1, MCMBP, DCAF15, UBE2NL, IP6K3, MRPS11, TCTN2, CST1, ADCY5,
NECTIN3-AS1, DDX20, CCL23, TRAPPC5, POU3F2, NAIF1, H1-4, BIRC5, CENPM, RRM2, NUDT2, ZMYND10, SSBP4, DTL, KCNIP3, TMED8, LINC00330, RAD51D, GNAO1-AS1, GTF2H4, TAF9, NFYC, INCENP, RPL10L, REXO6P,
URB2, TACO1, MTPAP, SNORA74A, FXN, OR2J2, WDR4, CTRB2, IGHV1-46, COMTD1, BRF1, OSGEP, H1-7, EDF1, MRPS2, TUBG1, CABP2, SERPINC1, IPO4, IER3IP1, LINC00427, FSD1L, SMC3, LOC285692, PUS7,
GABRG3, TRAV25, PAXX, SLC25A17, ACVRL1, NLRP5, EIF3G, ZBTB37, AP1M1, ABRAXAS1, TOP2A, S100A1, LRRC45, SKA1, C1QA, LOC100130219, TMPRSS6, TREX2, TAF6L, NDUFA2, SCAP, LOC389332, BCCIP, LSM11, CFAP100,
TROAP, ZNF763, OR3A3, MRPL50, IRAK1, ZNF37A, COPS3, KIR2DL3, MTAP, DUS3L, EBNA1BP2, RBMX2, RBBP9, TBXA2R, ADNP2, POLR3A, MARCHF8, TBC1D13, MLLT1, SAMD11, RMST, HCCS, SNF8, PPP1R37, ATE1,
L3MBTL2, TADA2A, NUP133, ZNF236, FAM107A, CAV3, MBD2, ZSCAN10, COL1A2, ZNF574, SYT6, CST8, NHLRC4, CDYL, ODF2, COL3A1, ZC3H11D, EXO1, CYB5R5, SURF6, RPL28, RFC3, GLE1, FOXD2, MDM2,
ANAPC15, MC4R, ALG13, RBL1, C6orf62, LAMTOR2, CDCA5, KNL1, GPRIN1, POLA2, FBXW2, DCAF4, HAUS2, RAVER1, UNK, TMCC2, RFC2, RAD9B, ANGPTL4, TCF19, GNPTAB, DIO2, PNMA8A, MASTL
